Organism: Rattus norvegicus
Source: miEAA, miRWalk GO mature

microRNAs (9):
- rno-miR-1-3p
- rno-miR-24-3p
- rno-miR-290
- rno-miR-298-5p
- rno-miR-29a-3p
- rno-miR-29b-3p
- rno-miR-29c-3p
- rno-miR-30a-5p
- rno-miR-497-5p

microRNA set: GO0048306 calcium dependent protein binding
